Disease: trimethylaminuria
Species: Mus musculus
Database: Alliance of Genome Resources disease annotations
Description: An inherited metabolic disorder characterized by the inability to break down trimethylamine and has material basis in homozygous or compound heterozygous mutation in the gene encoding flavin-containing monooxygenase-3 on chromosome 1q24.
Identifier: DOID:0080361
Synonyms: fish malodor syndrome; fish odor syndrome; FMO3-related disorder; FMO3-RELATED DISORDERS; stale fish syndrome; TMAU
Parent terms: is a autosomal recessive disease; is a inherited metabolic disorder
Evidence codes: IEA electronic annotation

Associated genes (1):
- Fmo3 (flavin containing monooxygenase 3): implicated via orthology, IEA based on FMO3 (Hsa)
